# Gamma-interferon-inducible lysosomal thiol reductases (GILT)

Organism: Drosophila melanogaster
Source: FlyBase gene groups

Members (5):
GILT1, GILT2, CG41378, GILT3, CG9427

Identifier: FBgg0001734
Parent terms: subgroup of Sulfur oxidoreductases, disulfide as acceptor (OXRSD)
